Organism: Mus musculus
Source: PathWhiz, Enrichment Map gene sets
Note: members projected from human orthologs

Genes (36):
Cars1, Rack1, Rpl11, Rpl13a, Rpl17, Rpl18, Rpl18a, Rpl19, Rpl22, Rpl23, Rpl24, Rpl26, Rpl32, Rpl37, Rpl39, Rpl4, Rpl7, Rplp1, Rplp2, Rps10, Rps11, Rps14, Rps15a, Rps16, Rps18,
Rps19, Rps21, Rps25, Rps26, Rps27, Rps3, Rps4x, Rps5, Rps7, Rps9, Rpsa

Pathway: Protein Synthesis: Cysteine
Identifier: PW112918
